Organism: Homo sapiens
Source: Enrichr library COMPARTMENTS Curated 2025
Set type: proteins located in a subcellular compartment
Resource: https://compartments.jensenlab.org/Search

Genes (16):
SLC18A3 CLBA1 AP1S3 AP1B1 SYNRG RASSF9 AFTPH AP1S2 AP4B1 NCALD AP1M1 AP1S1 AP1G1 AP2A1 AP1G2 AP1M2

Set: TRANS-GOLGI NETWORK TRANSPORT VESICLE MEMBRANE
